# endopolyphosphatase activity

Organism: Mus musculus
Source: Gene Ontology annotations
Aspect: molecular function
Evidence codes: IEA electronic annotation; ISO sequence orthology; ISS sequence or structural similarity

Catalysis of the reaction: polyphosphate + n H2O = (n+1) oligophosphate. The product contains 4 or 5 phosphate residues.

Genes annotated directly (1):
- Nudt3 (nudix hydrolase 3): enables, IEA; ISS; ISO

Identifier: GO:0000298
Parent terms: is a pyrophosphatase activity
